Organism: Canis lupus familiaris
Source: Gene Ontology annotations
Aspect: molecular function
Evidence codes: IBA biological aspect of ancestor; IEA electronic annotation

Genes annotated directly (1):
- DNPH1: enables, IEA; IBA

GO term: 5-hydroxymethyl-dUMP N-hydrolase activity
Catalysis of the reaction: 5-hydroxymethyl-dUMP + H2O = 2-deoxy-D-ribose 5-phosphate + 5-hydroxymethyluracil.
Identifier: GO:0070694
Parent terms: is a hydrolase activity, hydrolyzing N-glycosyl compounds
